Disease: distal arthrogryposis type 1B
Species: Xenopus tropicalis
Database: Alliance of Genome Resources disease annotations
Description: A distal arthrogryposis type 1 that has material basis in heterozygous mutation in the MYBPC1 gene on chromosome 12q23.2.
Identifier: DOID:0111598
Synonyms: DA1B
Parent terms: is a autosomal dominant disease; is a distal arthrogryposis type 1
Evidence codes: IEA electronic annotation

Associated genes (1):
- mybpc1 (myosin binding protein C1): implicated via orthology, IEA based on MYBPC1 (Hsa)
